Organism: Homo sapiens
Source: DGIdb

Targets (9):
- HTR2C (5-hydroxytryptamine receptor 2C): inhibitor; ChEMBL
- DRD4 (dopamine receptor D4): inhibitor; ChEMBL
- HTR3A (5-hydroxytryptamine receptor 3A): inhibitor; ChEMBL
- HTR3D (5-hydroxytryptamine receptor 3D): inhibitor; ChEMBL
- HTR3C (5-hydroxytryptamine receptor 3C): inhibitor; ChEMBL
- HTR3E (5-hydroxytryptamine receptor 3E): inhibitor; ChEMBL
- HTR3B (5-hydroxytryptamine receptor 3B): inhibitor; ChEMBL
- HTR2B (5-hydroxytryptamine receptor 2B): inhibitor; ChEMBL
- HTR2A (5-hydroxytryptamine receptor 2A): inhibitor; ChEMBL

Compound: CLOTHIAPINE
